GO term: negative regulation of shelterin complex assembly
Species: Rattus norvegicus
Database: Gene Ontology annotations
Description: Any process that stops, prevents or reduces the frequency, rate or extent of shelterin complex assembly.
Identifier: GO:1904791
Synonyms: down regulation of Pot1 complex assembly; down regulation of Pot1-Tpz1 complex assembly; down regulation of shelterin complex formation; down regulation of telosome assembly; down-regulation of Pot1 complex assembly; down-regulation of Pot1-Tpz1 complex assembly
Parent terms: is a negative regulation of protein-containing complex assembly; is a regulation of shelterin complex assembly
Regulates: negatively regulates shelterin complex assembly
Aspect: biological process
Evidence codes: IEA electronic annotation; ISO sequence orthology

Genes annotated directly (1):
- Zfp827 (zinc finger protein 827): involved in, IEA; ISO
